Gene list: U12-type Spliceosomal Complex (GO:0005689)
Species: Homo sapiens
Database: Enrichr library GO Cellular Component 2026
Set type: genes annotated to a Gene Ontology cellular component
Resource: http://www.geneontology.org/

Genes (26):
- ZRSR2 (zinc finger CCCH-type, RNA binding motif and serine/arginine rich 2)
- SNRPD2 (small nuclear ribonucleoprotein D2 polypeptide)
- SF3B3 (splicing factor 3b subunit 3)
- SNRPD3 (small nuclear ribonucleoprotein D3 polypeptide)
- SNRPF (small nuclear ribonucleoprotein polypeptide F)
- SF3B6 (splicing factor 3b subunit 6)
- DHX15 (DEAH-box helicase 15)
- SNRNP35 (small nuclear ribonucleoprotein U11/U12 subunit 35)
- SF3B4 (splicing factor 3b subunit 4)
- SF3B1 (splicing factor 3b subunit 1)
- ZCRB1 (zinc finger CCHC-type and RNA binding motif containing 1)
- SNRPG (small nuclear ribonucleoprotein polypeptide G)
- RBM41 (RNA binding motif protein 41)
- PHF5A (PHD finger protein 5A)
- SF3B5 (splicing factor 3b subunit 5)
- SNRNP48 (small nuclear ribonucleoprotein U11/U12 subunit 48)
- YBX1 (Y-box binding protein 1)
- SF3B2 (splicing factor 3b subunit 2)
- SNRNP25 (small nuclear ribonucleoprotein U11/U12 subunit 25)
- PDCD7 (programmed cell death 7)
- SNRPE (small nuclear ribonucleoprotein polypeptide E)
- SNRPB (small nuclear ribonucleoprotein polypeptides B and B1)
- RNPC3 (RNA binding region (RNP1, RRM) containing 3)
- ZMAT5 (zinc finger matrin-type 5)
- LSM7 (LSM7 homolog, U6 small nuclear RNA and mRNA degradation associated)
- SNRPD1 (small nuclear ribonucleoprotein D1 polypeptide)
